coenzyme A biosynthetic process
Homo sapiens, Gene Ontology annotations

The chemical reactions and pathways resulting in the formation of coenzyme A, 3'-phosphoadenosine-(5')diphospho(4')pantatheine, an acyl carrier in many acylation and acyl-transfer reactions in which the intermediate is a thiol ester.

Identifier: GO:0015937
Synonyms: CoA biosynthesis; coenzyme A anabolism; coenzyme A biosynthesis; coenzyme A formation; coenzyme A synthesis
Parent terms: is a coenzyme A metabolic process; is a sulfur compound biosynthetic process; is a purine-containing compound biosynthetic process; is a nucleoside phosphate biosynthetic process
Aspect: biological process
Evidence codes: IBA biological aspect of ancestor; IDA direct assay; IEA electronic annotation; IMP mutant phenotype; NAS non-traceable author statement; TAS traceable author statement

Genes annotated directly (10):
- ACAT1 (acetyl-CoA acetyltransferase 1): involved in, IDA PMID:17371050
- ACOT7 (acyl-CoA thioesterase 7): involved in, IDA PMID:10578051
- COASY (Coenzyme A synthase): involved in, IDA PMID:11923312; TAS PMID:11994049; TAS; IEA; 1 more
- DCAKD (dephospho-CoA kinase domain containing): involved in, TAS; IEA; IBA
- PANK1 (pantothenate kinase 1): involved in, IDA PMID:17631502; TAS; IEA; IBA
- PANK2 (pantothenate kinase 2): involved in, NAS PMID:15659606; IMP (occurs in mitochondrion) PMID:22221393; TAS; IEA; 1 more
- PANK3 (pantothenate kinase 3): involved in, IDA PMID:17631502; IMP PMID:20797618; IDA PMID:30927326; IEA; 1 more
- PANK4 (pantothenate kinase 4 (inactive)): involved in, IEA; IBA
- PPCDC (phosphopantothenoylcysteine decarboxylase): involved in, IDA PMID:11923312; NAS PMID:14501115; TAS; IBA; 1 more
- PPCS (phosphopantothenoylcysteine synthetase): involved in, IDA PMID:11923312; IMP PMID:29754768; NAS PMID:29754768; IBA; 1 more

Complexes and other annotated entities (6):
- Cytoplasmic Pantothenate kinase 2 complex: involved in, NAS PMID:15659606
- Mitochondrial Pantothenate kinase 2 complex: involved in, NAS PMID:15659606
- Pantothenate kinase 1 complex: involved in, IDA PMID:17631502
- Pantothenate kinase 3 complex: involved in, IDA PMID:17631502
- Phosphopantothenoylcysteine decarboxylase complex: involved in, NAS PMID:14501115
- Phosphopantothenoylcysteine synthetase complex: involved in, NAS PMID:29754768
